Organism: Homo sapiens
Source: miEAA, NPInter mature

microRNAs (28):
hsa-miR-103a-2-5p, hsa-miR-142-3p, hsa-miR-149-3p, hsa-miR-15b-5p, hsa-miR-16-1-3p, hsa-miR-186-3p, hsa-miR-195-3p, hsa-miR-199a-5p, hsa-miR-199b-5p, hsa-miR-302a-3p, hsa-miR-302b-3p, hsa-miR-302d-3p, hsa-miR-3129-5p, hsa-miR-3167, hsa-miR-320b, hsa-miR-320c, hsa-miR-372-3p, hsa-miR-373-3p, hsa-miR-379-3p, hsa-miR-424-5p, hsa-miR-490-3p, hsa-miR-497-3p, hsa-miR-503-3p, hsa-miR-5590-3p, hsa-miR-670-5p,
hsa-miR-6835-3p, hsa-miR-876-5p, hsa-miR-9-5p

microRNA set: PIGB
